Organism: Drosophila melanogaster
Source: TFLink, small- and large-scale evidence

Targets (491):
Cdc37, Gbeta13F, Fadd, CG11360, Atu, nonC, CG14408-RC, CG11076, CG33493, rod, CG12728, alpha-Spec, Patr-1, 0670, Rip11, CG33172, Unr, CG4949, dsd, Orc3, CG32763-RA, CG9727, msn, CG30387-RG, sws,
Pfdn1, ALiX, inc, RpS15Aa, CG18815-RA, pre-mod(mdg4)-Y, Tusp, mRNA-cap, OXA1L, CG4293, Maf1, CG5104, Zif, Prp16, qtc, Rab4, CaMKII, pre-mod(mdg4)-V, Anp, eIF4G1, CG34308, c(3)G, CG3358, CG42391, wkd,
CG1628, Sep4-RG, CG17292, CG11872-RA, Nap1, CycH, Larp4B, CG4678, Tpc1, ATbp, CG32576, CG4658, btz, Men-b, Zyx, Met, ATPsynCF6, Nuak, CycH-RA, CG42775-RA, PIP4K, Polr3D, cold, BcDNA, Surf6,
CG14767-RB, CG31224, bdwf, Fim, Ssl1, CG12702, PIG-H, Bka, CG8814, trio-RE, Marcal1, exu, rut, nwk-RA, nsl1, pre-mod(mdg4)-X, oxt, Trf4-1, Sec63, RecQ5, Mov10, gw, fat-spondin, ClpX, pre-mod(mdg4)-AE,
Alms1a, PIG-U, Sbds, blp, CG6961, Hsepi, Actbeta, MED26, PolG1, Ir60e, Mitf, RpL41, CG2926, IntS6, Su(fu), eIF3k, CG15923, dx, btz-RB, CstF64, RNASEK, Oda, Moe, CG15747, Smyd5,
bwa, Vha13, PGAP3, Jon25Bi, Fmr1, Hydr1, CG5445, CG11638, Use1, SmF, Crag, rin, gcl, Adck5, Debcl, CG9205, BcDNA.GH03108, l(1)10Bb, pon, Pbgs, Arms, Nnf1a, CG15922, GPHR, Cals,
CG17159, CG7772, CG8950, Rnf11, CG7871, CG13807, CstF50, CG5191, Nedd8, pre-mod(mdg4)-E, Sox102F, CG14321-RA, Spase25, CG8142, Kap3, Sec13, CG4282, elgi, CG34348, CG4860, CG32554, bif, CG11870-RC, TBC1D5, NELF-B,
snama, pre-mod(mdg4)-C, Rrp45, Asator, Abcd3, Snx21, pigs, CG12659, HnRNP-K, Rbp1-like, Flad1, pico, Taf6, CG5466, CTCF, Ulp1, tty, Ntf-2, Dyrk3, RhoGAP92B, wcd, RpLP2, RpL8, CtsK1, norpA,
CG32016-RC, Vlet, Taf8, Naa60, fs(1)Yb, CG4291, CG12236, Elp2, Mlc-c, CG7943, sw, Wdr24, pan, 4E-T, Fim-RD, pst-RE, Crtc, apolpp, Ipk2, PMCA, shtd, Ugt36A1, CG3793, Mgat1, PlexA,
CG34195, Hcf, CG6299, Chro, Pop1, CG8939, pre-mod(mdg4)-W, vls, CG1907, Eph-RC, CG14321, Rad23, CG31998-RA, Coq7, mRpS30, GCS1, Sap30, rec, CG17768, Kebab, Pits, CG2246, ND-30, eff, NFAT,
CG5478, CG6015, Nup93-2, Zip102B, Rga, nst, myo, Etfb, Pgm2a, fab1, CG30096, CG7724, Arp1, Eph, CG9609, Wdfy2, CG12851, Dhit, enok-RA, CG31169-RB, CG7789, pre-mod(mdg4)-AD, NaCP60E, CG17364, ND-49,
Fdh, RpL32, pre-mod(mdg4)-U, Mtmr6, CG6294, CG18659-RA, lgs, mRpS9, Appl, CG1529, RpL27A, CG34140, Tusp-RC, Rpn11, mTerf3, LSm-4, Tmhs, CG12159-RA, ABCD, gek, Atxn7, ihog, CG33981, Arfrp1, Golgin84,
CG11756, krimp, Hydr2, aph-1, CG10492, CG42271, mus304, RpS7, CG11807, BthD, ZIPIC, Trap1, RpL7A, CG11398, spn-E, CG31169, PIG-T, Cadps, CG7384, CG11333, trio-RA, RPA3, su(w[a]), Vps4, CG12159,
kraken, BcDNA.GH04637, ATPsynbeta, Trxr1, CG14767, velo, CG4768, Apt1, bl-RB, Septin4, wcy, row, CG3777, AlkB, ewg, Rsbp15, CG14352, CG8229, CG2790, Tom7, MICAL-like, CG11138-RC, mus101-RA, timeout, Mrgn1,
CG45099, Hil, Plc21C, enok, Tim9a, mnb, orion, Gga, CG13014, Ucp4A, Gdh, Arf6, ND-13B, galla-1, CG14442-RA, Crk, Tbp, Cul1, S6KL, Mtp, Lamtor5, Git, ey, CNPYb, mRpL33,
CG7889, CG11267, CG11122, Tsr1, Ifrd1, FRG1, Cog3, NAT1, CG7182, CG17612-RA, CG33493-RA, CG11638-RA, Taf9, pygo, CG9945, CanA-14F, Ns1, CG2701, CG31998, CG6788, UQCR-6.4, Nup35, Nup58, Fim-RC, plexA-RB,
nod, Cox17, sqd, Bx42, spel1, CG9150, Mccc1, dlp, pie, CG18659, CG33199, sta, IntS4, pit, CG14408, GAPcenA, Pink1, Gpdh3, CG12391, pAbp, CG17612, anne, Sec5, Pms2, RecQ5-RB,
Rab4-RB, CG4080, rdgBbeta, dor, Paf-AHalpha, dlt, ND-23, IntS11, CG4896, wls, CG5346, CG1840, CG9330, Arf4, UbcE2M, mus101, ash1, BcDNA.GH08789, jvl, CG14229, Oga, kcc, endos, Ggt-1, Slip1,
svr, Ndc80, caz, qkr58E-2, Rpt3, mRpS11, sp3, Aprt, CG13097, Ptp10D, pre-mod(mdg4)-AB, CG9752, PlexB, Mvb12, jog-RB, CG4596, Mtch, CG11563, nwk, Ephrin, CG12155, CG14411, PolZ2, CG12047, Mkp,
CG8159, su(f), fliI, AP-1-2beta, CG14442, bam, dsd-RA, CG8155, trio, Arl4, CG13585, qkr58E-1, Bap170, pst, Chc, CG5846

Transcription factor: Rrp40 (Ribosomal RNA processing 40)
